mitophagy
Nakaseomyces glabratus CBS 138, Gene Ontology annotations

The selective autophagy process in which a mitochondrion is degraded by macroautophagy.

Identifier: GO:0000423
Synonyms: macromitophagy
Parent terms: is a autophagy of mitochondrion; is a macroautophagy
Aspect: biological process
Evidence codes: IEA electronic annotation

Genes annotated directly: acts upstream of or within, IEA (4):
ATG1 ATG17 CAGL0D05148g CAGL0J01001g
